AK301
Homo sapiens, Probes & Drugs

Targets (4):
- AMPC: biochemical pActivity 4.0
- LMNA (lamin A/C): biochemical pActivity 6.05
- NPSR1 (neuropeptide S receptor 1): biochemical pActivity 6.1
- TSHR (thyroid stimulating hormone receptor): biochemical pActivity 4.7
